Organism: Mus musculus
Source: miEAA, miRTarBase mature

microRNAs (7):
- mmu-miR-129-5p
- mmu-miR-134-5p
- mmu-miR-3100-3p
- mmu-miR-5101
- mmu-miR-669b-5p
- mmu-miR-669n
- mmu-miR-758-3p

microRNA set: Prkd3
